Organism: Homo sapiens
Source: TargetScan Human 7.2
Method: predicted from conserved seed matches in 3' UTRs; 8mer sites are usually the strongest, then 7mer-m8 and 7mer-A1

Predicted targets whose best site is 7mer-a1 (36):
CRTAP, CLCN6, PXMP4, C2orf69, CDC6, WBP11, LIG3, AC068987.1, NUP37, DSEL, PTPRU, PTPN11, ANKRD17, AGFG1, ATG2A, VTCN1, TSC22D2, EIF4H, SCD, NADK2, AZIN1, RNF152, NUFIP2, ABI2, CCND2,
MYO18A, PLEKHO1, CLYBL, KRAS, CDKAL1, UVRAG, ZNF664, ANTXR2, SCN1A, TAOK1, CABCOCO1

Predicted targets whose best site is 7mer-m8 (221):
ABHD2, AC174470.1, ACAA2, ACOX1, ADAMTS5, ADGRG3, AHCYL2, AHSA2P, AJAP1, AKT3, ANAPC16, ANKRD52, AP5M1, AQP2, ARSI, ATL3, ATP1A2, ATP6V0A1, B4GALT5, BBX, BCL7A, BMF, BRPF3, C10orf88, C17orf107,
CACNA1C, CACNA2D1, CAPN5, CBFA2T2, CBX5, CCDC120, CCDC85C, CCR7, CDIPT, CDV3, CELF2, CFAP263, CNNM3, COL5A1, CRB3, CRISPLD2, CRY2, CXADR, CYTIP, DAAM2, DAPK2, DCAF10, DIAPH2, DIRAS1, DLGAP4,
DMBX1, DMRTA2, DNAJC6, EFNA5, EIF2B2, ELMOD3, EML2-AS1, EPC2, ETS1, EZH1, FAM124B, FAM180A, FBXL16, FBXO28, FLNB, FOXB1, FOXP4, FZD5, GABPB2, GCC1, GINS4, GNE, GNPNAT1, GPD1, GPR155,
GPR26, GRPEL2, HCN1, HDAC11, HHIP, HIF3A, HIP1, HIVEP3, HNRNPA3, HOXA13, HOXD9, IGF1, IGFBP4, IKZF4, ING2, IP6K1, IRF6, JAK3, KCMF1, KCNB1, KCNK15, KIAA1549L, KIF21B, KLHDC10, KLHL18,
KLHL4, KPNA1, KPNA3, LHX1, LINC03040, LNX2, LRRFIP1, LZIC, MAFG, MAP3K8, MAPK1, MATR3, MBD5, MCTS1, METAP1, MFSD6, MINK1, MLLT3, MME, MMP16, MMS19, MRFAP1, MSL1, MSRB1, MTURN,
MYH9, MYPN, MZB1, NAA50, NECAB3, NECTIN4, NEGR1, NEURL1B, NFE2L1, NHLH1, NIPSNAP2, NKPD1, NOX5, NXPH3, ODC1, P2RX6, P2RY2, PAG1, PBX1, PCBD2, PDE3B, PEX13, PIM3, PIP4P2, PLA2G15,
PLPP3, POFUT1, PON2, PPM1D, PRKCSH, PSKH1, PTBP1, PURB, RAB3B, RAD50, REPS2, RGS17, RIC3, RND2, RNF139, RNF214, SEMA4F, SEMA6B, SEPHS1, SFT2D2, SGTA, SH3BP5, SHISAL1, SLC16A10, SLC22A7,
SLC24A4, SLC30A8, SLC4A1, SLC6A6, SLCO3A1, SMARCC1, SPRED3, SRCIN1, SRI, SRSF1, ST20-AS1, STK40, STUM, SZRD1, TAB1, TAF9B, TANGO2, TCOF1, TFCP2L1, TGOLN2, TLNRD1, TMEM120B, TMEM44, TMPPE, TNRC6B,
TSPAN14, TTC39C, TULP1, UBN2, ULK2, USB1, USP1, USP47, VEZF1, WASF2, WDTC1, WEE1, XIAP, YPEL3, ZBTB16, ZCWPW1, ZEB2, ZNF451, ZNF473, ZNF646, ZNF784

Predicted targets whose best site is 8mer (62):
ACER3 ADAM19 AP4E1 BAG1 BMPR1A BRMS1L CACNB3 CASK CEP170 CITED2 DCDC2 DDIT4L DEFB118 EGR3 ESYT2 FGF18 HAPSTR1 HEMK1 HIPK2 JMJD7-PLA2G4B KLF7 KLF9 LIF LILRA6 LILRB2
LRFN1 LSAMP LUC7L3 MED8 MIDEAS MTF2 MTMR6 NDUFA7 NLN NOVA1 NOVA2 NUDC OR2A7 PEX5L PLEKHA3 PLPP7 PPP1R17 PRKACB PTMA RAB5B RASAL2 RNF167 RNF24 RRM2B SCOC
ST6GALNAC3 STX12 TGFA TMEM139 TMEM200C TPD52 UBE2K UBE2W WNT7B YBX3 ZMAT3 ZNF827

microRNA family: miR-1193
